GO term: pseudouridine synthase activity
Species: Arabidopsis thaliana
Database: Gene Ontology annotations
Description: Catalysis of the reaction: a uridine in RNA = a pseudouridine in RNA. Conversion of uridine in an RNA molecule to pseudouridine by rotation of the C1'-N-1 glycosidic bond of uridine in RNA to a C1'-C5.
Identifier: GO:0009982
Parent terms: is a intramolecular transferase activity
Child terms with annotated genes: tRNA pseudouridine synthase activity (6)
Aspect: molecular function
Evidence codes: IBA biological aspect of ancestor; IEA electronic annotation; ISS sequence or structural similarity; TAS traceable author statement

Genes annotated directly (18):
- AT5G35400 (Pseudouridine synthase family protein): enables, TAS PMID:18599582; IEA
- AT3G43340 (Pseudouridine synthase family protein): enables, IEA
- AT5G51140 (Pseudouridine synthase family protein): enables, TAS PMID:18599582; IEA; IBA
- AT1G76050 (Pseudouridine synthase family protein): enables, TAS PMID:18599582; IEA; IBA
- AT3G19440 (Pseudouridine synthase family protein): enables, TAS PMID:18599582; IEA; IBA
- AT4G21770 (Pseudouridine synthase family protein): enables, TAS PMID:18599582; IEA; IBA
- AT2G30320 (Pseudouridine synthase family protein): enables, TAS PMID:18599582; IEA
- AT3G04820 (Pseudouridine synthase family protein): enables, TAS PMID:18599582; IEA
- AT1G76120 (Pseudouridine synthase family protein): enables, TAS PMID:18599582; IEA
- AT3G06950 (Pseudouridine synthase family protein): enables, TAS PMID:18599582; IEA
- AT1G56345 (Pseudouridine synthase family protein): enables, TAS PMID:18599582; IEA; IBA
- SVR1 (pseudouridine synthase family protein): enables, TAS PMID:18599582; IEA
- NAP57 (homologue of NAP57): enables, TAS PMID:18599582; IEA; IBA; ISS PMID:11833778
- AT1G20410 (Pseudouridine synthase family protein): enables, IEA
- AT1G34150 (Pseudouridine synthase family protein): enables, TAS PMID:18599582; IEA
- AT1G78910 (Pseudouridine synthase family protein): enables, TAS PMID:18599582; IEA; IBA
- AT5G14460 (Pseudouridine synthase family protein): enables, TAS PMID:18599582; IEA
- AT3G52260 (Pseudouridine synthase family protein): enables, IEA; IBA
